# regulation of development, heterochronic (GO:0040034)

Organism: Caenorhabditis elegans
Source: WormEnrichr library GO Biological Process GeneRIF Predicted zscore
Set type: genes predicted for the term from their co-expression with genes already linked to it

Genes (200):
aex-3, frm-7, tsp-14, gfrl-1, jph-1, inx-5, W01C8.5, atgp-1, par-1, jac-1, nlr-1, chtb-1, C11E4.6, K10D3.4, tag-278, dgn-1, plx-1, pan-1, F49E10.2, eat-17, let-4, egl-15, Y43F4A.1, ptp-1, rpm-1,
asd-2, let-653, wdr-62, bam-2, acn-1, gly-6, cdh-9, nlg-1, hum-4, zoo-1, spc-1, myrf-1, hum-6, cdh-1, clc-8, mig-10, col-99, unc-83, toe-4, grh-1, T23F2.2, grdn-1, sca-1, mig-6, rbc-1,
B0353.1, ZC123.1, vab-19, rga-9, F26A10.2, toca-1, crb-1, lgx-1, din-1, F30H5.3, C08G9.2, jmjd-3.1, C34C12.6, frm-5.1, syg-2, syd-2, mlt-11, ptr-19, gck-4, unc-53, zfp-1, kin-20, F14B8.5, Y65B4BL.1, exc-7,
cfi-1, plx-2, alg-1, ajm-1, cdh-5, Y75B8A.6, K07D4.6, T04B8.5, tmc-2, gei-1, pry-1, let-2, pat-2, W03G11.4, W06H8.6, eef-1A.2, blmp-1, tln-1, hif-1, ttyh-1, inx-1, sorb-1, clec-78, madd-2, slo-1,
gldi-9, hlb-1, unc-82, B0198.3, dip-2, egl-30, uig-1, noah-1, lit-1, T28D6.4, mig-38, dep-1, sec-16A.2, gei-8, syg-1, scd-1, eps-8, set-19, maph-1.1, unc-70, C09F9.2, lrch-1, cst-2, K09F5.6, cbp-1,
soc-2, fdgt-1, dlg-1, F07C6.4, shn-1, dre-1, C09F9.4, ddr-2, F43B10.1, ttx-1, lin-59, ten-1, vab-10, oac-46, sma-9, tmem-24, unc-52, noah-2, F10G8.8, ldb-1, H11E01.3, C34F6.10, unc-44, gpb-1, rrc-1,
dapk-1, tax-6, unc-51, Y64G10A.7, unc-33, ZC513.7, acy-3, ptp-3, Y39G10AR.11, Y73E7A.8, unc-73, eat-20, sup-37, prmn-1, miz-1, R04E5.8, rig-6, rho-1, hda-4, let-526, tub-2, rgl-1, deb-1, ZK287.4, dnbp-1,
nhr-119, nhr-41, dex-1, apa-2, unc-68, afd-1, fmil-1, egl-44, mig-15, frm-3, dys-1, lin-17, ptrn-1, zag-1, C14B9.2, myrf-2, egl-19, R03H10.2, sym-1, let-805, ZC190.4, fln-2, zfh-2, peb-1, igcm-1
